# epidermal cell fate specification

Organism: Caenorhabditis elegans
Source: Gene Ontology annotations
Aspect: biological process
Evidence codes: IGI genetic interaction; IMP mutant phenotype

The process in which a cell becomes capable of differentiating autonomously into an epidermal cell in an environment that is neutral with respect to the developmental pathway; upon specification, the cell fate can be reversed.

Genes annotated directly (7):
- lin-41 (Protein lin-41): involved in, IMP PMID:10882102
- ceh-16 (Homeobox protein engrailed-like ceh-16): involved in, IMP PMID:15659483
- lin-22 (Helix-loop-helix protein lin-22): acts upstream of or within, IMP PMID:29108019 | involved in, IMP PMID:9247331
- elt-1 (GATA-type domain-containing protein;Transcription factor elt-1): involved in, IMP PMID:9224715
- pax-3 (Paired box protein 3 homolog): involved in, IMP PMID:26953187
- ref-1 (Regulator of fusion ref-1): involved in, IGI with mab-3 PMID:15935777
- ztf-6 (Zinc finger protein ztf-6): involved in, IMP PMID:29301976

Identifier: GO:0009957
Parent terms: is a cell fate specification; part of epidermal cell differentiation
